Organism: Mus musculus
Source: miEAA, miRPathDB GO Biological process mature

microRNAs (2):
mmu-miR-503-5p, mmu-miR-664-3p

microRNA set: epithelial cell differentiation involved in prostate gland development
